Ubxn11
Mus musculus, miEAA, NPInter mature

microRNAs (3):
- mmu-miR-154-5p
- mmu-miR-155-5p
- mmu-miR-365-3p
